Gene set: MP_DECREASED_EXCITATORY_POSTSYNAPTIC_CURRENT_FREQUENCY
Species: Mus musculus
Database: MSigDB 2026.2.Mm, Mammalian Phenotype Ontology
Description: decrease in the number of occurrences of excitatory postsynaptic currents per unit time
Exact source: MP:0014379

Members (10):
Bex3 Camk4 Clstn1 Cspg5 Frmd5 Kalrn Lrrc4b Nbea Scn2a Shank3
